Organism: Homo sapiens
Source: miEAA, NPInter mature

microRNAs (1):
hsa-miR-106a-3p

microRNA set: RP11-435O5.2
